Gene set: Enolase deficiency type 2
Species: Homo sapiens
Database: Enrichr library Rare Diseases AutoRIF ARCHS4 Predictions
Set type: genes associated with a disease
Resource: https://amp.pharm.mssm.edu/geneshot/

Genes (200):
ABCD1, ABR, ABTB2, ACSL1, ADGRE2, ADORA2A, AMPD3, AOAH, AP5B1, APOBR, AQP9, ARAP1, ARHGAP31, ARHGEF10L, ARHGEF11, ARHGEF2, ARL8A, ARRB2, ATXN7L3, B4GALT5, BCL3, C1QA, C1QC, C3AR1, C5AR1,
CCR1, CCR5, CCRL2, CD163, CD274, CD4, CD68, CEBPB, CHMP4B, CHST15, CLEC4E, CSF1R, CTSB, CTSD, CTSS, CTSZ, CXCL3, DENND5A, DHX58, DRAM1, EFHD2, EHBP1L1, EHD1, ELL, EMILIN2,
FAM20C, FCGRT, FLVCR2, FOSL2, FTL, GAA, GAK, GAS7, GBP2, GNAI2, GPR84, GRAMD1A, GRINA, GRN, HCK, HELZ2, HK3, ICAM1, IER3, IFI30, IFNGR2, IGF2R, IL10RA, IL17RA, IL1B,
IL1RN, IL27, IQSEC1, IRAK2, ISY1-RAB43, ITGAX, LACTB, LAMP1, LHFPL2, LILRA6, LILRB1, LILRB2, LILRB3, LILRB4, LILRB5, LITAF, LRP1, LRP10, LYN, MAN2B1, MAP2K3, MAPKAPK2, METRNL, MGAT1, MINK1,
MMP19, MMP9, MOB3C, MPEG1, MSC, MYO9B, N4BP1, NACC2, NADK, NCF2, NFKB1, NFKB2, NFKBIE, NINJ1, NOD2, NPL, NUCB1, OGFR, OGFRL1, OSCAR, PFKFB3, PIK3AP1, PIK3R5, PILRA, PIM3,
PIP5K1C, PLAUR, PLEKHM2, PLEKHO1, PLEKHO2, PNPLA6, PPARD, PPP1R12C, PPP1R18, PPP1R9B, PRKACA, PRKCD, PSAP, PTGS2, RAB35, RAB5C, RAB7B, RAPGEF1, RASSF4, RELB, RIPK1, RNF19B, RXRA, SBNO2, SDF4,
SIGLEC1, SIGLEC9, SIRPA, SLAMF7, SLC15A3, SLC2A6, SLC43A2, SOCS3, SOD2, SPHK1, SPI1, SPSB1, SQOR, SRC, STAB1, STK40, STX11, TAOK2, TBC1D2B, TCIRG1, TFE3, THEMIS2, TICAM1, TLN1, TLR2,
TLR4, TLR8, TMEM127, TMEM63B, TNF, TNFAIP2, TNFRSF1B, TNIP1, TOM1, TPCN1, TRAF1, TRIM25, TTYH3, TYMP, TYROBP, UNC93B1, USF2, USP12, VASP, VSIG4, WDR81, ZC3H12A, ZNF710, ZSWIM8, ZYX
